Organism: Drosophila melanogaster
Source: FlyBase phenotype annotations (phenotypic class, or the anatomical structure affected)

Genes whose perturbation gives this phenotype (4):
- abd-A (abdominal A): abd-A<M1> PMID:7588630
- alpha-Spec (alpha Spectrin): α-Spec<rg41> PMID:8276898
- lab (labial): lab<hs.PH> PMID:7907275
- wg (wingless): wg<hs.PN> PMID:7588630

Further genes annotated to more specific terms (1):
pHCl-2

Phenotype: midgut interstitial cell
Interstitial cell of the midgut. There are 30-40 cells that initially delaminate from the tip of the posterior midgut rudiment during embryonic stages 10 and 11. Later on, they intercalate into the midgut epithelium.
Identifier: FBbt:00005783
Parent terms: is a midgut enterocyte; part of middle midgut
Child terms with annotated genes: embryonic/larval midgut interstitial cell (1)
